# KASUMI6 HAEMATOPOIETIC AND LYMPHOID TISSUE

Organism: Homo sapiens
Source: Enrichr library Cancer Cell Line Encyclopedia
Set type: genes highly expressed in a cancer cell line relative to other lines
Resource: https://portals.broadinstitute.org/ccle/home

Genes (312):
ADAM28, ADAMDEC1, ADGRE2, ADGRG3, ADGRG5, ADRB1, AIF1, ANKRD28, ANXA2R, APOBR, APOL4, ARHGAP22, ARHGAP25, ARHGAP9, ARL11, ARMH1, ATG16L2, ATP8B4, AZU1, B3GNT8, C11orf21, C1orf162, C3AR1, C3orf62, C3orf80,
C8orf44, C9orf43, CABIN1, CARD9, CARF, CASS4, CAT, CCDC171, CCDC7, CCL23, CCNA1, CCR6, CD101, CD244, CD300LF, CD33, CD7, CD84, CD93, CD96, CEBPA, CELF6, CFD, CFP, CISH,
CLEC11A, CLEC12A, CLEC14A, CLEC5A, CMTM2, COL24A1, COMMD6, CPA3, CPXM1, CRMA, CRYBB1, CSF1R, CSF2RB, CSF3R, CSN1S1, CST7, CTSG, CTSW, CXCR2, CYSLTR1, CYSLTR2, CYTH4, CYTL1, CYYR1, DCTN4,
DDO, DENND6B, DNAJC3-DT, DPEP2, DPPA4, EIF4E3, ELANE, EMID1, EPCIP-AS1, ERG, ERVFRD-1, FAM124B, FAM13A-AS1, FAM30A, FAM81B, FBXW4P1, FCER1A, FCER1G, FES, FLJ33065, FLT3, FUT7, GAB3, GAPT, GBGT1,
GBP5, GCSAML, GFI1, GGT5, GGTA1P, GHRL, GIMAP6, GPR174, GPR183, GPR85, GRIK5, GSG1, GUCY1A1, GVINP1, HAVCR2, HCK, HCST, HEMGN, HESX1, HLA-DPB1, HOPX, HOXA6, HPGDS, HRH4, HSH2D,
HTR1F, HYAL3, HYMAI, IGLL1, IGSF10, IL18BP, IL2RA, IL3RA, INKA1, IQCN, IRAK3, IRGM, ITGB2, KCNAB2, KCNIP2, KIAA0087, KLHDC1, KLRG1, LAIR1, LCT, LINC00427, LINC00528, LINC00921, LOC100130581, LOC100130872,
LOC100130992, LOC100271722, LOC100505875, LOC100506776, LOC100506914, LOC100507110, LOC100507244, LOC100507299, LOC100507392, LOC100507468, LOC100507520, LOC100652996, LOC144571, LOC153684, LOC155060, LOC158696, LOC283547, LOC283887, LOC284865, LOC400680, LOC401320, LOC404266, LOC641467, LOC643072, LOC729570,
LPAR4, LRMDA, LRRC63, LRRC70, LRTM3, LTC4S, MACROH2A1, MALRD1, MAN2A2, MAN2B1, MANBA, MATK, MCEMP1, MED12L, MEX3B, MIR646HG, MLC1, MNDA, MROCKI, MTMR3, MYO15B, MYO1F, MYO1G, MYOZ3, N4BP2L1,
N4BP2L2-IT2, NCF4, NFE2, NKX2-3, NLRC3, NOD1, NR5A2, OLIG1, OSCAR, OSM, PAN3-AS1, PARVG, PCP2, PECAM1, PHF7, PIWIL4, PLB1, PLCB2, PLEK, PMCHL1, PPM1F, PRAM1, PRDM16, PRDM16-DT, PROK2,
PYHIN1, QTGAL, RAB37, RASA3, RASGRP3, RGL4, RGS18, RGS9BP, RHEX, RNASE2, RNASE2CP, RNASE3, RUNX1, S100Z, S1PR4, SAGE1, SAMSN1, SCN2A, SEC16B, SEC31B, SELL, SELP, SELPLG, SETDB2, SHANK3,
SIGLEC5, SIRPB2, SLA2, SLC15A2, SLC25A30, SLITRK4, SMIM24, SNAI3, SNX20, SNX32, SPAG6, SPART-AS1, SPATA9, SPI1, SPINK2, SPN, SPNS3, SPTA1, STAB1, SUCNR1, SVOPL, SYNGR1, TAGAP, TBXAS1, TESPA1,
TEX22, TEX30, TFEC, TFR2, THAP2, TIPE2, TMC8, TMEM163, TMEM217, TMEM71, TMEM94, TNFSF13B, TNN, TRAV22, TRBV7-8, TRPC2, TSGA10, TSPAN32, TTLL1, TTTY10, TTTY14, TUBGCP6, TYROBP, UBA7, UPF2,
USP44, VPS8, WDR37, WDR86, ZBED4, ZBTB16, ZFP36L2, ZNF230, ZNF461, ZNF549, ZNF763, ZNF852
